Organism: Homo sapiens
Source: Enrichr library COVID-19 Related Gene Sets 2021
Set type: gene sets from coronavirus studies: infection signatures, host interactors and screen hits
Resource: https://maayanlab.cloud/covid19/

Genes (16):
APP, ARHGEF4, GRB2, ISG15, SFN, SRC, STAT1, STAT3, UBB, UBC, YWHAB, YWHAE, YWHAG, YWHAH, YWHAQ, YWHAZ

Set: SARS coronavirus formerly known as growth-factor-like protein (gene: orf1ab) from Virus-Host PPI P-HIPSTer 2020
